FAS (CD95) signaling pathway
Rattus norvegicus, NCI-Nature Pathway Interaction Database, Enrichment Map gene sets

Note: members projected from human orthologs

Genes (33):
Akt1 Bid Birc2 Birc3 Btk Casp3 Casp8 Cflar Chuk Cltc Ezr Fadd Faim2 Fas Faslg Ikbkb Ikbkg Map2k6 Map2k7 Map3k1 Mapk10 Mapk11 Mapk14 Mapk8 Mapk9
Pdpk1 Pik3cb Pik3r1 Rfc1 Ripk1 Smpd1 Src Syk
